Relations of Homo sapiens SPTSSA in curated interaction databases, through Pathway Commons

SPTSSA interacts with CYSRT1 (IntAct/BioGRID) [PMID 32296183]; ELAVL1 (BioGRID) [PMID 19322201]; GET1 (IntAct/BioGRID) [PMID 32296183]; GLP1R (BioGRID) [PMID 28597972]; HERPUD2 (IntAct/BioGRID) [PMID 32296183]; HNF4A (BIND) [PMID 14988562]; HNRNPH1 (BioGRID) [PMID 26760575]; HNRNPL (BioGRID) [PMID 28611215]; MBOAT7 (BioGRID) [PMID 23510452]; RHBDL1 (IntAct/BioGRID) [PMID 32296183]; SPTLC1 (IntAct/DIP) [PMID 19416851]; SPTLC2 (IntAct/DIP) [PMID 19416851]; SPTLC3 (IntAct/DIP) [PMID 19416851]; TMEM31 (BioGRID) [PMID 32296183]; TRIM25 (BioGRID) [PMID 29117863]; TUBB3 (BioGRID/HPRD) [PMID 16169070]; TUBB4A (IntAct) [PMID 16169070]; VKORC1 (BioGRID) [PMID 21103663].
SPTSSA is affected by pyridoxal 5'-phosphate(2-) (IntAct) [PMID 14681455, 19416851, 33558761].
SPTSSA is in a complex with SPTLC1 (IntAct/CORUM) [PMID 14681455, 19416851, 33558761]; SPTLC2 (IntAct/CORUM) [PMID 14681455, 19416851, 33558761]; SPTLC3 (IntAct/CORUM) [PMID 14681455, 19416851, 33558761].